Organism: Homo sapiens
Source: Enrichr library BioPlex 2017
Set type: proteins that physically interact with the named protein or belong to its complex
Resource: http://bioplex.hms.harvard.edu/

Genes (21):
ACAD9 ACADVL ATP6V1D CPT2 CST1 ECSIT MT-ND4 NDUFA12 NDUFA3 NDUFA7 NDUFAF1 NDUFAF4 NDUFB5 NDUFC2 NDUFS4 NDUFS6 NDUFS7 NDUFS8 NDUFV3 TMEM126B UQCC1

Gene list: NDUFA13
